butanal
Homo sapiens, DSigDB

Evidence: PubChem bioassay activity

Targets (1):
- ALDH1A1 (aldehyde dehydrogenase 1 family member A1): Potency 3.5481 uM
